dnajb2
Homo sapiens, Harmonizome dataset GeneRIF Biological Term Annotations

DnaJ (Hsp40) homolog, subfamily B, member 2. This gene is almost exclusively expressed in the brain, mainly in the neuronal layers. It encodes a protein that shows sequence similarity to bacterial DnaJ protein and the yeast homologs. In bacteria, this protein is implicated in protein folding and protein complex dissociation. Alternatively spliced transcript variants encoding different isoforms have been described for this gene. [provided by RefSeq, Jul 2011] (NCBI Entrez Gene Database, 3300)

Set type: biological term
Association: gene-biological term associations from literature-supported statements describing functions of genes
Measurement: association by literature curation

Genes (6):
- CAPZA1 (capping actin protein of muscle Z-line subunit alpha 1)
- CCAR1 (cell division cycle and apoptosis regulator 1)
- DNAJB2 (DnaJ heat shock protein family (Hsp40) member B2)
- JUND (JunD proto-oncogene, AP-1 transcription factor subunit)
- MYC (MYC proto-oncogene, bHLH transcription factor)
- RCAN1 (regulator of calcineurin 1)
